Organism: Homo sapiens
Source: Enrichr library lncHUB lncRNA Co-Expression
Set type: genes whose expression correlates most with the named gene across public RNA-seq samples
Resource: https://amp.pharm.mssm.edu/lnchub/

Genes (100):
ACOT11, ACTR3C, ADAM20, AMMECR1, ANKEF1, ARHGAP27, ARHGAP32, ARHGEF16, BAIAP2L1, BAIAP2L2, CARD14, CASP8, CATSPERB, CCAR1, CDCP1, CDR1, CTAGE15, CTAGE4, CTAGE6, CTAGE8, CTAGE9, DCST1, DNAJC16, DSPP, DUS4L,
ELF3, ENTPD7, EPS8L2, ERI2, ERV3-1, FAM120A, FRK, FUT6, GJA9, HOOK1, INAVA, IQANK1, IQCJ, ITGB4, KHDC4, KPNA6, LACTB2, LAD1, LLGL2, LMLN, LPIN3, MACC1, MRRF, MST1R, MTIF2,
MTRF1, MYO19, MYSM1, NHERF4, NHSL3, NIT2, NPAS2, NSUN4, NT5C1B, OR13G1, OR14A2, OR1L4, OR2A14, PATJ, PATL1, PDZK1IP1, PLEKHA7, PMM2, PRRC2C, PRSS22, PTK6, RBM41, RHBDL2, RNF207, RNF213,
RREB1, SACK1H, SH2D3A, SIRT7, SLC25A43, SMAGP, SP1, SPATA12, SPDYE21, SPICE1, SSH3, STIL, TBC1D3E, TMC5, TMEM41A, TMEM69, TNFRSF10A, TRIM66, TTC22, VMP1, ZC3H12A, ZMYM1, ZNF485, ZNF860, ZSCAN20

Gene list: CYP4A22-AS1
